Compound: PD086030
Species: Homo sapiens
Database: Probes & Drugs

Targets (4):
- GRK2 (G protein-coupled receptor kinase 2): biochemical pActivity 5.66
- UHRF1 (ubiquitin like with PHD and ring finger domains 1): biochemical pActivity 5.62
- TDP1 (tyrosyl-DNA phosphodiesterase 1): biochemical pActivity 5.05
- POLB (DNA polymerase beta): biochemical pActivity 4.0
